Organism: Homo sapiens
Source: Gene Ontology annotations
Aspect: molecular function
Evidence codes: EXP inferred from experiment; IDA direct assay; IEA electronic annotation; IMP mutant phenotype

Genes annotated directly (2):
- CLP1 (cleavage factor polyribonucleotide kinase subunit 1): enables, IDA PMID:17495927; IMP PMID:24766809; IMP PMID:24766810; IEA
- NOL9 (nucleolar protein 9): enables, EXP PMID:21063389; IEA

GO term: ATP-dependent polyribonucleotide 5'-hydroxyl-kinase activity
Catalysis of the reaction: ATP + 5'-dephospho-RNA = ADP + 5'-phospho-RNA.
Identifier: GO:0051736
Synonyms: ATP-dependent polyribonucleotide kinase activity; ATP-dependent RNA kinase activity
Parent terms: is a ATP-dependent polynucleotide 5'-hydroxyl-kinase activity
